Organism: Homo sapiens
Source: miEAA, MNDR precursor

microRNAs (75):
hsa-let-7c, hsa-let-7e, hsa-let-7g, hsa-let-7i, hsa-mir-100, hsa-mir-103a-1, hsa-mir-106a, hsa-mir-106b, hsa-mir-107, hsa-mir-125a, hsa-mir-126, hsa-mir-130a, hsa-mir-130b, hsa-mir-132, hsa-mir-140, hsa-mir-142, hsa-mir-143, hsa-mir-145, hsa-mir-146a, hsa-mir-146b, hsa-mir-148a, hsa-mir-148b, hsa-mir-151a, hsa-mir-152, hsa-mir-154,
hsa-mir-155, hsa-mir-15a, hsa-mir-17, hsa-mir-186, hsa-mir-18a, hsa-mir-18b, hsa-mir-191, hsa-mir-195, hsa-mir-199b, hsa-mir-19a, hsa-mir-19b-1, hsa-mir-20a, hsa-mir-20b, hsa-mir-21, hsa-mir-210, hsa-mir-214, hsa-mir-221, hsa-mir-222, hsa-mir-223, hsa-mir-224, hsa-mir-26b, hsa-mir-27a, hsa-mir-28, hsa-mir-299, hsa-mir-29b-1,
hsa-mir-301a, hsa-mir-30a, hsa-mir-335, hsa-mir-34a, hsa-mir-362, hsa-mir-376a-1, hsa-mir-376c, hsa-mir-377, hsa-mir-379, hsa-mir-381, hsa-mir-382, hsa-mir-410, hsa-mir-432, hsa-mir-452, hsa-mir-455, hsa-mir-487b, hsa-mir-493, hsa-mir-495, hsa-mir-497, hsa-mir-501, hsa-mir-510, hsa-mir-518a-2, hsa-mir-93, hsa-mir-99a, hsa-mir-99b

microRNA set: Muscular dystrophy limb-girdle type 2b
